Organism: Gallus gallus
Source: Gene Ontology annotations
Aspect: biological process
Evidence codes: IEA electronic annotation

Genes annotated directly (1):
- SLC25A26 (solute carrier family 25 member 26): involved in, IEA

GO term: mitochondrial S-adenosyl-L-methionine transmembrane transport
The process in which S-adenosyl-L-methionine is transported across a mitochondrial membrane, into or out of the mitochondrion.
Identifier: GO:1990543
Parent terms: is a S-adenosyl-L-methionine transmembrane transport
